Organism: Homo sapiens
Source: Enrichr library Tabula Sapiens
Set type: marker genes of a cell type
Resource: https://tabula-sapiens-portal.ds.czbiohub.org/

Genes (100):
- ALOX5AP (arachidonate 5-lipoxygenase activating protein)
- AREG (amphiregulin)
- ARL4C (ARF like GTPase 4C)
- B2M (beta-2-microglobulin)
- BTG1 (BTG anti-proliferation factor 1)
- CCL22 (C-C motif chemokine ligand 22)
- CD74 (CD74 molecule)
- CD83 (CD83 molecule)
- COXFA4L3 (cytochrome c oxidase associated subunit FA4L3)
- CST7 (cystatin F)
- CXCL8 (C-X-C motif chemokine ligand 8)
- CYTIP (cytohesin 1 interacting protein)
- DUSP5 (dual specificity phosphatase 5)
- EEF1A1 (eukaryotic translation elongation factor 1 alpha 1)
- FAU (FAU ubiquitin like and ribosomal protein S30 fusion)
- FTH1 (ferritin heavy chain 1)
- FTL (ferritin light chain)
- GADD45A (growth arrest and DNA damage inducible alpha)
- GAPDH (glyceraldehyde-3-phosphate dehydrogenase)
- GPAT3 (glycerol-3-phosphate acyltransferase 3)
- GPR183 (G protein-coupled receptor 183)
- GZMB (granzyme B)
- H3-3A (H3.3 histone A)
- HLA-DPA1 (major histocompatibility complex, class II, DP alpha 1)
- HLA-DQA1 (major histocompatibility complex, class II, DQ alpha 1)
- HLA-DQA2 (major histocompatibility complex, class II, DQ alpha 2)
- HLA-DRA (major histocompatibility complex, class II, DR alpha)
- HLA-DRB1 (major histocompatibility complex, class II, DR beta 1)
- ID2 (inhibitor of DNA binding 2)
- IDO1 (indoleamine 2,3-dioxygenase 1)
- MAP4K4 (mitogen-activated protein kinase kinase kinase kinase 4)
- MARCKS (myristoylated alanine rich protein kinase C substrate)
- MMP9 (matrix metallopeptidase 9)
- MT-ATP6 (mitochondrially encoded ATP synthase 6)
- MT-CO1 (mitochondrially encoded cytochrome c oxidase I)
- MT-CO2 (mitochondrially encoded cytochrome c oxidase II)
- MT-CO3 (mitochondrially encoded cytochrome c oxidase III)
- MT-CYB (mitochondrially encoded cytochrome b)
- MT-ND1 (mitochondrially encoded NADH dehydrogenase 1)
- MT-ND2 (mitochondrially encoded NADH dehydrogenase 2)
- MT-ND3 (mitochondrially encoded NADH dehydrogenase 3)
- MT-ND4 (mitochondrially encoded NADH dehydrogenase 4)
- MTHFR (methylenetetrahydrofolate reductase)
- MTSS1 (MTSS I-BAR domain containing 1)
- NFKBIA (NFKB inhibitor alpha)
- PGK1 (phosphoglycerate kinase 1)
- PMAIP1 (phorbol-12-myristate-13-acetate-induced protein 1)
- RALA (RAS like proto-oncogene A)
- REL (REL proto-oncogene, NF-kB subunit)
- RGS1 (regulator of G protein signaling 1)
- RPL12 (ribosomal protein L12)
- RPL13A (ribosomal protein L13a)
- RPL15 (ribosomal protein L15)
- RPL18A (ribosomal protein L18a)
- RPL19 (ribosomal protein L19)
- RPL21 (ribosomal protein L21)
- RPL28 (ribosomal protein L28)
- RPL30 (ribosomal protein L30)
- RPL32 (ribosomal protein L32)
- RPL34 (ribosomal protein L34)
- RPL35A (ribosomal protein L35a)
- RPL37 (ribosomal protein L37)
- RPL37A (ribosomal protein L37a)
- RPL39 (ribosomal protein L39)
- RPL41 (ribosomal protein L41)
- RPL8 (ribosomal protein L8)
- RPL9 (ribosomal protein L9)
- RPLP1 (ribosomal protein lateral stalk subunit P1)
- RPLP2 (ribosomal protein lateral stalk subunit P2)
- RPS11 (ribosomal protein S11)
- RPS14 (ribosomal protein S14)
- RPS15 (ribosomal protein S15)
- RPS15A (ribosomal protein S15a)
- RPS16 (ribosomal protein S16)
- RPS18 (ribosomal protein S18)
- RPS19 (ribosomal protein S19)
- RPS2 (ribosomal protein S2)
- RPS21 (ribosomal protein S21)
- RPS23 (ribosomal protein S23)
- RPS24 (ribosomal protein S24)
- RPS27 (ribosomal protein S27)
- RPS27A (ribosomal protein S27a)
- RPS28 (ribosomal protein S28)
- RPS29 (ribosomal protein S29)
- RPS3 (ribosomal protein S3)
- RPS3A (ribosomal protein S3A)
- RPS4X (ribosomal protein S4 X-linked)
- RPS6 (ribosomal protein S6)
- RPS9 (ribosomal protein S9)
- S100A10 (S100 calcium binding protein A10)
- S100A11 (S100 calcium binding protein A11)
- SAMSN1 (SAM domain, SH3 domain and nuclear localization signals 1)
- SRGN (serglycin)
- STK4 (serine/threonine kinase 4)
- TMSB10 (thymosin beta 10)
- TMSB4X (thymosin beta 4 X-linked)
- TPT1 (tumor protein, translationally-controlled 1)
- UBA52 (ubiquitin A-52 residue ribosomal protein fusion product 1)
- VIM (vimentin)
- ZFP36 (ZFP36 zinc finger CCCH-type)

Set: Skin-langerhans Cell
